Organism: Homo sapiens
Source: miEAA, NPInter mature

microRNAs (1):
- hsa-miR-124-3p

microRNA set: CTA-989H11.1
